# RELB (RELB proto-oncogene, NF-kB subunit) (part 2 of 4)

Organism: Homo sapiens
Source: TFLink, small- and large-scale evidence

Targets, continued:
EHHADH, TTC19, TINF2, ITPR2, GLI1, RTF2, AP3S2, MTPN, ZNF543, SLC34A1, PMAIP1, IQGAP1, ATAD2B, CYP4F12, ADORA2A, PATE3, SARAF, RESF1, AP4S1, PDCD6, METTL1, MAPDA, BBS1, PTPN2, MYCBP,
MS4A14, WDR13, TECPR2, SERBP1, CLPB, ZNF597, UBA1, CDC25A, ATG4A, HK1, WBP11, FBXO42, SHBG, DFFB, PGAP3, SMDT1, PAX5, TNP1, RPS10, CDK20, PRXL2B, GYS1, SAMD12, PTAFR, PDXDC1,
TAB1, MAPKBP1, NRIP3, MTHFD1, RNF40, CSTF2T, APPL2, OSTF1, FADS1, RPP40, RABEPK, KNTC1, IQCK, FAM50B, CENPH, SLC25A1, ZNF724, JMJD8, MROH2A, SETD3, MYO9A, YIF1A, NOTUM, MFF, LIMS1,
MRPS11, GCDH, RPS25, TTC23L, ZNF160, CYTH3, MOCOS, CEP126, CDK19, CCDC142, ANK3, TROAP, PAPLN, RTEL1, ZKSCAN4, PGK1, AFAP1, SETD4, CDH11, RNMT, ROMO1, CTDP1, TMCO1, SHROOM3, DUSP7,
ZNF195, UVRAG, IFI16, RMP64, EIF3L, NAGK, ZNF548, TMEM65, PATE4, TMEM11, RRM2, DSN1, COPE, NAA80, LRRC45, SLC9A1, WDR24, CLK1, POLR1E, CPSF4, ZBTB24, ACADM, METRNL, RAB11B, ZC3HAV1,
ASMTL, URM1, RMI1, SH3RF3, SH3GL1, ARL8A, SH2B2, CD19, LIME1, AFG1L, EXOC6, DMAC2, PIGC, MGAT2, ZNF701, PARP3, DUSP3, CDKN2AIP, KHK, HPS1, DENR, ERCC1, MB, DHX40, PPP4R2,
DEXI, CCL19, C17orf75, WIPF1, NEDD4, PARL, ZBTB49, LOXL4, TRIM69, ZNF710, ELF3, PRKCI, WDR25, PLEKHG2, CLCN7, PPP1R3E, LONRF2, ANKMY1, CACYBP, SF3B5, ZNF442, ZNF829, CHDH, MYBL1, EIF3D,
VPS39, TAF6L, EXOSC10, CCNP, PLEKHA8, PRKCD, CNOT1, MATN2, VPS53, RSF1, LOC441493, SLC22A7, ZNF223, BMF, MTHFS, POLD1, MVK, BHLHE40, ZNF445, TIGD5, ARID1B, RNF111, DDX20, PNMA1, SNX27,
TTI2, PARP15, PPM1N, DCAKD, SH2D4A, SPNS1, GOPC, ACVR2A, SLC2A8, LMAN2, KLLN, TRIM56, RPS14, STEAP1B, NBL1, RCN1, FXR1, GATAD1, TEX30, CYS1, TMBIM6, S100A11, IMMT, MT-ND2, TRAF6,
SYAP1, RALA, DUSP22, ZNF565, PPP5C, STK26, POR, CEP135, ALKBH3, E2F4, UBOX5, KRTAP5-11, NEK4, PEMT, ATOH8, SUCLG1, TESC, ABHD8, UBXN2A, CEP350, CAVIN3, GRINA, COX16, FRAT2, WDR83,
RPL8, GOT2, PARP12, MBTPS1, HGS, CSF3, DYNC2I2, PEF1, SLC12A8, PUS1, FSD2, TXNDC11, TRAPPC6A, PROSER2, NOXO1, NFATC4, MAPK13, ZNF598, ZSCAN25, UNC13D, PTPN23, DNM1L, ILRUN, ORC1, OGFOD2,
OR2D3, CCNDBP1, AKT2, TMEM45A, COL6A2, C2orf92, CLEC2D, CALU, RNF14, PTPRA, NAP1L4, BUB1B, ZNF461, HACE1, ARF3, SPATA31H1, MLLT3, ANKRD10, LRRC58, RSL24D1, UFC1, GTPBP8, FNBP4, POLR2J, RANBP3,
TMEM238L, NOB1, TAGLN2, CAMSAP3, PTGS1, GNPAT, TIMM44, TRABD2A, STRAP, NELFB, ARL14EP, PIGQ, ZNF506, OR51B5, SAMD4B, ETV4, TGFBRAP1, ZNF799, PMEL, ZMPSTE24, MRPL47, PDIA5, CHFR, SETD2, COX15,
RPA3, TMEM259, CDK5RAP2, PIP5K1B, MANBA, TPRG1, INTS14, ATP8B2, FANCE, PHF1, RHEBL1, F11R, HMGB1, ZKSCAN1, GPD1L, SCAMP1, MEAF6, TTLL3, CWF19L1, GLRA1, AKAP19, ATP9B, TMEM165, MCRIP2, ALKBH2,
SKIDA1, IDH2, NOVA2, LUZP1, TNFRSF13C, COLGALT2, C1QTNF5, S1PR1, POLR2L, EDRF1, IER3, CNNM2, FBXO27, CCDC77, RASGRP1, TYMS, PRRC2B, SEC63, APBA1, NODAL, HECTD4, PCDHGB7, DVL2, CAMTA2, POLR1A,
THEM5, RNFT1, CLIC6, PIGH, C19orf81, IFT122, NIP7, PPM1M, ERCC5, NFKBIZ, UNK, ASRGL1, DYNC1LI2, CUL5, SPART, ASF1B, TACO1, UBE2R2, SLC7A4, CCDC82, FMNL2, APH1A, HPS6, RAB33A, GFAP,
MAK16, ZNF573, MARCHF8, SPTBN1, COQ9, ZDHHC13, ZC2HC1A, LTBP2, FAIM, CCNT1, ARFIP1, CLIC5, LMLN, SP140, RBM15B, PRELID1, CEP72, CIAO2A, IL4R, NDUFAF8, PDXP, KMT2A, RIMOC1, SYF2, NUGGC,
TUT1, TRAF3IP2, RPL17, ERV3-1, CEBPD, SERTAD2, TUBB, LRP8, RMDN3, FZD2, HNRNPC, ALG2, TEX14, NME3, LSM2, LRP2, SRP9, RTN4IP1, PIEZO2, TUBGCP3, TMEM70, TGOLN2, ITGAL, SIAE, PRRC2C,
DRG2, NRXN1, GEMIN6, ZNF33A, MGAT3, NAA60, GAS2L1, SDHAF1, RAB40B, CSHL1, GPR183, NMT1, BTN3A3, TMT1B, OSBPL3, SEC22B, IL12RB1, SACM1L, TMEM170B, POSTN, RAB20, THAP12, DICER1, SYMPK, MATN1,
XKR9, EXTL2, NDUFAB1, TMEM201, RAB24, PRG3, MOSPD2, DST, TEAD1, CALCB, ACP1, SOX30, DIAPH1, CLN3, RELL2, VPS18, NIPAL2, PGGT1B, PTCD1, AP2B1, MISO1, CASP8, ZYG11B, CARMIL3, ABCC10,
BRK1, ANAPC11, SRPK2, LZIC, CCDC91, PVRIG, ESR1, SP4, ZNF511, EXO1, PAM16, NUDT14, ATF6, FOXK1, CEP170, GLT1D1, THYN1, KIAA1143, EARS2, POU2AF1, EAPP, NKAIN4, PITHD1, DHRS7B, GPBP1L1,
IPO5, RPS11, RTP4, CPT1C, USP18, RASA1, TUBA8, POLR3H, TBCK, HARBI1, LCOR, CCDC43, TRAM2, BMP2K, ATP6V1D, GPR155, CENPN, MXI1, ARL1, RFLNA, ECT2L, CNGA4, RBM27, ZNF226, MICAL1,
SSPOP, KLK9, GK, RNFT2, FZR1, ACAP1, SP140L, SRM, SMIM36, AKNA, SPRY2, CHST15, CCDC32, ZNF782, SZT2, CRYL1, IREB2, NFE2L1, DZIP3, PARG, NUP133, HSP90AB1, MMAA, DOCK7, TBC1D14,
CPSF2, FBXL6, CFAP251, NDC1, SSBP3, ADAM23, PFKM, GEM, C6orf15, DRAP1, MCM4, USE1, CYSLTR1, ZMIZ1, VDAC2, N4BP2, DHODH, ZMAT5, TOMM20L, TAF3, UFM1, ADRM1, ANAPC1, TRAPPC6B, HOMEZ,
CCDC12, SP3, CHRNA1, ZNF154, NUSAP1, OIP5, CGN, CD276, LTBP3, POC1B, TRMT61B, RAI1, PAGE5, ZBTB33, MAPK7, SLCO1A2, ZNF586, MOAP1, INSR, RPSA, NFYC, PHKA2, ARIH1, EIF3H, METTL3,
IL12B, TXNDC16, PRIMPOL, HLTF, KLRG1, RFC1, TMEM44, CTPS2, FIS1, TXNRD2, SHLD3, AKIRIN1, RAP1GAP, XIRP1, ARHGAP11A, CLDND1, IL5RA, ZNF507, RAB3C, KDM5B, ALMS1, HPS5, SDR39U1, TRAJ14, EIF4EBP1,
TMEM221, KLHL20, PI4K2B, CENPM, COX17, MGRN1, PAQR8, BCAP31, RAD51D, EIF2B1, LIFR, DYDC2, KDM4B, PHF23, CYP3A5, SLC33A2, PMPCA, SPDL1, GID8, DTD2, PPP1R16A, GLT8D2, PUS7, RAPGEF1, RBBP9,
EVL, DISP1, DEAF1, BEND3, PLK3, ANO9, ELF1, TMCC1, APOL6, GPS1, DCTN3, PANO1, ZNF839, PYURF, PPP3CB, IFT38, CDCA7L, TARM1, TSFM, ZWILCH, PPEF1, GFER, COX5B, PBX1, GPR85,
TIMMDC1, FNIP1, DYRK4, GGCT, CD70, REC8, WHR1, BAP1, PIERCE1, DUSP16, CDK13, PPP2R2B, INAFM2, NDUFC2-KCTD14, VDR, ZNF57, BAG1, ZNF74, TNFRSF8, DBF4B, CCDC167, EIF2AK2, ALAS1, EHMT1, CENPA,
NCDN, HSP90B1, XKR6, PPID, ZNF510, TTC32, MS4A7, TBC1D32, ATP5PF, CETN3, FCRLB, DTX4, DNAJC5B, PTPN12, ATP1B2, CD300C, RIC8A, LYL1, RBM15, CUL3, ALKBH6, GPKOW, KIF21A, INO80D, TTC9C,
ZNF514, RPS15, SFXN5, LGMN, NELFA, NDEL1, PLEKHM2, TSNARE1, CSRP2, IGSF3, MBNL3, WDR89, ISCA1, TLL2, KRT36, CLASP2, GRIK5, HNRNPA1, GON4L, SAXO2, RPS24, ZHX2, SAMD8, AZU1, ARHGAP21,
RIOK1, TMEM39B, LRMDA, PLA2G12A, SH3BP5L, GPR137C, PSMA6, MYLIP, DAD1, EPRS1, ZCCHC14, NT5E, ABCB6, PAIP1, DLEU1, RLIM, TYMP, ATL1, ARMC9, MRPL53, FBRS, ABHD17B, MEIS2, MFAP3L, IRF5,
RTN2, SHPK, RBMX2, GSTP1, MRTO4, CTBP1, ZNF765, ZC3HC1, PELI2, VPS28, CIITA, ITGB5, KIF14, TM7SF2, PRPH, MED22, RAB7A, DNAH14, ALDH18A1, IDH3B, PARP14, NOP56, REXO2, FGL2, CUL4B,
H2BC4, COTL1, HVCN1, CIMAP1B, PPP1R12C, ANKRD52, MID1, SCD, PCDH8, EVC2, SPACA3, NFYA, ACKR3, FAM120AOS, MOB1A, HMG20A, EIF5, UBE2J2, GAPDH, SELPLG, RPS18, FBXO22, TICAM1, DOK3, GNPTG,
LIX1L, CR1L, PATZ1, MMD, CCDC150, ZNF546, SUPT20H, GSX1, B3GALT6, STAT4, ACOX3, PRDM4, RASL11A, ZNF350, ZDHHC24, EIF1B, DCTN1, FAM219B, ARFGAP1, DRC11, PCDH19, RSL1D1, NEK9, MATCAP1, FAM177A1,
CDC42EP4, TTLL9, AMD1, HDIP1, ADGRF3, ORAI3, PCNX1, CINP, GTF3C6, PHLDB1, MTHFD2, SCAI, CACFD1, SLC6A11, ZNF451, CMAS, CATSPERD, SCN4B, ELAC2, MOCS3, PPP1R8, SGPP2, NCAPD2, SKA2, ABHD11,
JPT1, CABLES1, CCDC175, RFTN1, MMS19, HCST, CYGB, YTHDF2, METTL25, PHIP, ZSCAN29, REEP4, GM2A, CDK5RAP3, GEMIN8, MTRF1L, NUAK1, TARDBP, ZNF397, DCUN1D4, TDG, PLSCR1, ZCCHC7, EPHB1, ZNF746,
DNPEP, AARS1, C9orf85, PUS7L, ALPK2, DNASE2, FHIP1B, GRSF1, PTEN, IL23A, DDX23, BICDL2, KCNC3, FBXW8, FASTKD1, ATM, MDC1, ITGA7, ORMDL3, RPS17, SAMD3, FBXW9, GREP1, EMC10, SUPV3L1,
ASB8, DEPDC1B, ZNF616, PHF24, GSR, CRBN, TMEM260, TMEM219, LPAR3, PRSS2, ERI2, TRBC2, FOXJ2, ATP6V1G2, EPS8L1, HAUS5, ZNF580, KRT19, TRIP11, HOMER3, CARS1, MTMR4, PTBP3, MEI1, CYB561D2,
ARMC10, CHRNA6, LDB1, RUBCN, ABT1, RASSF5, FPR2, SPRY1, ACTN1, UFSP2, SLC38A6, GIT2, SCYL3, GBA2, REV3L, MID1IP1, FAM3C, POLG, DLST, PHLDA3, NLGN3, GRIN1, REXO5, VRK3, ANKRD36B,
TMEM101, SPAG8, ABHD18, EOLA2, TBC1D8B, LUC7L3, INPP4B, RHEX, ZNF169, GNB1, ELOVL6, ZNF251, VWA3A, DCTN5, ARRDC3, SAA2-SAA4, COA3, ASIC1, ATAD3C, NCAPH, ARHGEF28, KRT40, NUP88, GNL3, MBD3,
SIAH2, GOLGA1, DOCK2, CHD9, DESI2, RTKN, CAPZA2, CABLES2, MRPS24, RBM3, SREK1IP1, NVL, MRPL38, GGPS1, SPAST, CENPF, PUDP, OAZ3, WIPI1, PLEKHA3, PAIP2B, ERI1, NCKAP5L, ZNF625, PLXNB1,
PEA15, FAM86C1P, C8orf33, CTNND1, RITA1, RPL5, ENSA, IKBKE, NAA40, ZBTB5, VGLL2, ZNHIT2, PRPSAP2, ZNF821, AHR, SOCS6, IL17RD, RHCG, NKD1, AHCYL1, HLA-DOA, USF1, DYNC1I2, ZBED6, PKP4,
LMBR1, SLC12A2, DHX30, SLC16A11, CNTNAP1, PPP4R3A, DYRK1A, PTPN5, SLC35E2A, GAS7, PDE7B, GCAT, MDH2, TBC1D2B, MT1H, MND1, CFAP36, PLS1, LYSMD1, ALG1, NRXN2, EML2, LBR, MTERF1, KCND3,
EDEM1, ATP6AP1L, CHMP1A, ACVR1, PATL1, BTBD6, SUGP1, CCDC157, COMMD4, CLP1, TIFA, MFSD8, BBS4, LIMA1, SFXN3, HEATR6, GSE1, MOV10, GTF2H3, VAPA, RAB21, CYTH1, CFP, EPS8L2, LRRC28,
ZNF221, UXS1, NAF1, C15orf40, TNFSF13B, SLC24A1, KPTN, DDX19A, PPHLN1, PCGF2, CHD3, NAMPT, MTRES1, TMED10, CTPS1, GBF1, NME5, MRPL42, TSG101, LRRC46, TIPARP, TMEM40, PSKH1, PGP, AGA,
NAT10, SH2D2A, ZSWIM5, USP36, PGGHG, FGFR2, ZNF641, SLC15A4, APOBEC3D, CCDC194, TMEM126B, SLCO5A1, TRAJ41, C3orf18, B3GALT5, CLN8, TMC4, RRP1B, LTBP4, FGF9, NUP107, EFEMP2, PRRG2, CIMIP7, MTSS2,
NEDD8-MDP1, PBX2, CLIC1, SLCO1B3, PPM1F, RIN2, FAM234A, KLHDC1, ENO1, CCDC148, L3HYPDH, DERPC, MED28, LTB, COA1, MYBBP1A, SLC35B4, SLC25A44, WDR43, CNIH2, SAT2, COA8, RPS3A, ACER2, NBEAL2,
EIF4E, KBTBD7, ASGR1, UTP4, NECTIN2, DDX56, C14orf93, TRIP13, MPP1, ZNF574, CARD8, MEGF10, MSGN1, HYAL3, TMEM50B, CRIPT, COMMD5, HIRA, C11orf65, NECAP2, ZNF420, CAB39, SLX4IP, ATN1, RGS10,
ADGRL1, ADO, CCDC59, HP1BP3, IL10RB, SRGAP2, TEX48, GAK, SP1, GPATCH3, WDR77, CBX8, LHFPL6, SNX17, MACROH2A1, COMMD9, GGCX, PRMT9, ST7, ATG12, EOLA1, VTN, EPHX2, PRRG3, DDX59,
EFNA3, CNIH1, SUSD3, MARCHF3, SREBF1, CKAP5, GPR107, MRPS7, ANXA2R, PARVA, CLDN14, SHOC2, CLPX, GAB1, FMC1, SAP30BP, RPL23A, MIS18A, MT-CYB, LGI3, PTPRC, ARHGAP12, OCC1, VPS35L, LRR1,
MSTN, EGR1, RNF130, AMPD2, PAFAH1B2, LNPEP, ABCD1, ATP13A1, PROCR, ABCB10, MSI2, EFCAB5, SCTR, MTRR, ADCK1, FDXACB1, TTYH1, NIFK, RGS7, BMPR2, KCNH3, PLEC, NOP16, PML, ETV5,
ZNF211, MPHOSPH10, SH2D3C, PET100, SAXO1, DERL3, ATF7, MRPS15, TRNT1, ARFIP2, MRPL30, TOR1A, SFT2D3, MON2, ITGAM, TXN, FXYD3, F12, EIF3F, PPP1R35, FA2H, ZNF718, CEP112, ATRNL1, MORN3,
CCT8, INO80E, SNRK, NIPA1, TMEM115, ALKBH8, SORT1, MT-CO2, METTL15, LIMK1, TOE1, ATP5ME, VPS11, SPHK1, C12orf43, COG5, HNRNPUL1, RCE1, SOX11, RUMY1, PRPF8, HNRNPH3, DENND1C, RABIF, BOLA1,
IKBKG, KTN1, NBPF15, BCL6B, BRD9, CDC40, UCN2, IKBKB, MARCOL, TSC1, MRFAP1, OLAH, NPW, VCAN, C6orf62, TMX2, GPLD1, HOXA1, CDKN2A, PER1, MEIS1, TMEM220, MVB12A, H2BC11, HSP90AA1,
SP2, DNAL4, CEBPZ, DCAF12L1, BRCA1, DNAJC11, CCDC68, ROM1, AK9, ZNHIT6, MT-CO1, ADAM19, ATP1A3, OPTN, UNC5B, RETNLB, BECN1, POLR2I, RGCC, GAS1, ZDHHC8, OTOP2, PIEZO1, MEGF8, PHLDA1,
FKBPL, SKP2, RBM48, TMEM35B, NGFR, CTNNB1, NUMA1, CDC25B, RBM25, RABGGTB, ETNK2, COL1A1, PIGL, FUCA2, ERF, FAM193A, TP53BP1, DCLRE1B, ZNF331, RGL2, IST1, NOP2, LAMP1, CHD4, DIS3L,
LMF1, TSPAN3, CTSS, NCR1, MAP4K1, ANXA6, RNF135, DNAAF19, CCZ1B, PXYLP1, C19orf12, BRD2, TBP, MTERF4, LINC03040, COL19A1, INTS6L, ARHGEF7, APOBEC3F, BICD2, MTG1, SEC24C, LRIF1, ZNF700, INTS12,
ELMOD2, SAMD15, SIGLEC10, KIF15, TNS2, ADCK2, WWP1, PCCA, PALB2, LRRD1, RBM4, KPNA3, RGL1, SETD1A, MYRF, NT5DC3, MAP4K3, NFKBIB, LRP2BP, C2CD2L, ALDH3A2, ESD, CEACAM21, ATP6V0B, CTNNBL1,
CPA5, ZNF589, TRIM23, CABYR, MSANTD3, FOXC1, CC2D2A, PLSCR3, CBY1, KRT80, GSG1L2, KANK2, CDK7, SLC35F6, AIP, SIMC1, KCNAB2, NFIC, ACTRT3, KCNT1, SLC38A12, CDC42SE2, DYNC2LI1, CCDC18, SCRN1,
TXN2, ERLIN2, PPP1R3B, GINS3, AGGF1, YWHAE, SSR2, WWTR1, RETSAT, MED12, ZNF319, PIK3C3, FBXO48, YME1L1, SLC67A1, DCAF13, BOC, PEX19, HSPA1A, VPS41, HS1BP3, AOC1, PTGES3L, TAF12, ACAD10,
DTNBP1, BACH1, EMC1, CDC23, KANSL2, RELB, STK11, SLC52A3, PAK1IP1, L3MBTL1, USP27X, CCDC117, C7orf25, ST6GALNAC4, KIFBP, RPL35A, CORO6, TP53I11, EHD3, RPL21, ZNF175, CDKN3, ZNF23, TDRD10, NUP58,
UBXN11, C3orf86P, ERBIN, PRCC, RWDD2A, PSMA5, COA4, GOLGA3, PTPRE, CTDNEP1, GAS2L3, ARL6, ZNF625-ZNF20, HEATR5B, NUP155, MYO18A, SNAPC2, INKA2, NDRG3, ZNF222, HEXIM1, ZNF418, SRP19, IQGAP2, TNFRSF1A,
POP1, RGS19, TUFM, PORCN, RDH8, ZNF322, VPS51, PDILT, RABL6, ZDHHC12, RSRP1, RHEB, CCSER2, HIGD2A, MFN2, MYOCOS, LRP3, ATP5IF1, BBX, PTGES, LMTK3, IMPA1, KDELR1, PSMC2, MITD1,
SCAPER, MARVELD1, ZNF639, ZKSCAN8, ELN, P4HB, RNF216, MPST, ATP10D, JAG1, TERF2IP, MEN1, BSDC1, BRAT1, VPS50, ANTXR2, TSEN2, GPR108, PSMD7, EP400, FDXR, MAT2B, TFG, NSMCE1, PIGX,
DYNC2I1, SAYSD1, MZT1, ZBTB37, ANKS1A, PTP4A2, GGA3, OR5C1, APC, CNOT2, BIRC2, HMOX1, SNF8, SH3BGRL, PAWR, MRPL14, DDX60L, TTC4, MPHOSPH8, RABGEF1, CRYGS, ANKRD6, PHAF1, AKAP7, TXLNA,
LSM12, KDM6A, CENPK, ANP32E, ARL13B, KEAP1, MXRA8, GRM3, SCAF8, MPV17L2, DAPK1, BBS2, SYNGR3, IGHV3-73, RAPGEFL1, PTPN13, PGBD1, LDHD, GMIP, MTRFR, TMEM39A, ST8SIA1, RARG, SSBP2, TCP11L1,
DPCD, PRIM2, PSTK, KRAS, MAFG, GCLM, NSA2, SRPRA, AMDHD2, PRPS1, LCMT2, ENOPH1, ZFAND3, MAP3K8, HSPA14, RCN3, SLIRP-OT1, ZIC2, CDCA4, CIAO2B, H4C1, DSE, FCF1, INO80C, ZNF780B,
IMPA2, TP53BP2, AUP1, STT3A, TRAJ49, KIAA0513, ETAA1, DEDD, NT5DC1, CHL1, FHIT, TRAF2, SNRNP70, CHI3L1, PPP1R18, ORC4, CILK1, H2AC7, RNF112, LTB4R2, FKBP7, OSTM1, RPEL1, LUC7L2, ARF5,
ZNF41, COIL, DRC7, IK, FBXO24, SLC22A23, HSD17B2, RBM12B, ISG20L2, PYCR2, CEBPB, SKIC2, CCDC28A, BBS5, NOS1AP, TIPE1, MCAT, SH3RF1, SDSL, TTC3, NOM1, SET, CTRB1, PPDPF, PDLIM4,
TCTA, UCHL5, ELMOD3, NSUN4, TRIM61, IKZF5, CDC50A, KDM4C, GGT7, PHF5A, C1orf216, RFX5, TEX22, UBE4B, RPS2, ZCCHC8, CFLAR, MECR, OXA1L, TRMT1L, SLAIN2, CASP12, RPS19BP1, DDX21, PAFAH1B3,
TRAJ42, KMT2B, PARN, RRP7A, METTL23, UBXN6, CCS, PTPN11, CHST12, MMS22L, HMCES, SPECC1, PALM2AKAP2, PET117, MRPL32, AIF1, TNFAIP8, MGST2, MCF2L, MCUR1, PSIP1, ZNF608, RPS27A, IL17RB, HCRTR1,
OSGEPL1, TGIF1, C12orf76, NBR1, SCPEP1, PFDN1, C1orf174, FANCC, PACRG, SMAD6, MRPS10, FASTKD2, FABP6, PPM1B, CPEB3, DNAJB5, DYDC1, GNA12, NUP210, CCDC15, RBCK1, MIOS, TCF12, JMJD6, UBE2G2,
ATG3, LILRB1, ZBTB40, POMK, JAGN1, ZNF224, FRMD8, PINX1, ANKIB1, TLR10, CHSY1, NTHL1, CACNB2, WNT5A, RBM14, MOGS, ARF6, FXR2, CPEB2, ZNF697, CACTIN, SQLE, NDUFV1, RGS5, COPS6,
KLF8, CNR2, HTR3D, SMYD2, WFDC3, GAPVD1, UQCC6, FAM53C, PNO1, NDUFAF5, PNN, SLC5A6, LCMT1, LSM7, INAVA, SUPT4H1, WASHC3, LOXL2, TEKT2, MTMR9, RNF170, TRIM44, SCAF1, SSU72, TRIM27,
ATP1A1, MATCAP2, CALD1, RAD18, ABHD14A-ACY1, FAM199X, CDC5L, FOXA3, HTT, LMNB2, ANO8, MCRS1, HADHB, BTD, RNASE4, TTLL12, TRIP4, CSF1, ATP11C, IRF2BP2, CCND1, NSD1, FBXO28, MEOX1, PLCG2,
CNOT10, NCOR1, KIF1C, TADA2B, TFPI2, NCBP2AS2, IL27, CYC1, UQCC2, LRRC32, KAT6A, TM2D1, S100A2, IDO2, CHST11, ZBTB48, RB1, JKAMP, FCHSD2, FAM76B, TMED1, TNNT2, TMEM62, STARD4, SNX19,
C11orf71, SENP1, SYT5, OR52K1, SLC35H1, IFNAR1, LAPTM4A, MED13, BBIP1, P2RY8, ECPAS, PPFIA1, E2F2, VPS13A, H2AC25, EPS8, SMAD3, BRCA2, TMSB15B, L1CAM, ZNF324, SURF4, ING1, RNASEH2A, DNAH7,
SMCR8, PCED1A, ENPP2, ZNF101, ZNF44, ZNF16, GAD1, WIZ, TRIM26, H1-5, ATP7B, GRWD1, PIAS4, CRTAP, SPATA13, CCDC134, IFIT3, MIA2, PLP1, MIF4GD, SPIN4, CABP5, TICRR, SEMA7A, C11orf68,
MAEA, GTPBP4, PIGS, TRAPPC8, TMEM256, STAG2, PIGT, NCLN, HUS1, ERP27, ASH1L, C5orf63, ABTB2, DNAJC30, GNLY, MOB3A, C15orf62, RBFOX3, SUZ12, DCBLD2, CDADC1, ZGPAT, PSMB9, ARHGAP28, SUV39H1,
WDR62, SLC1A1, CIC, SLCO4A1, ZNF354B, WDR91, ZFHX3, ARHGEF19, DNAJC7, PAIP2, BRIX1, MCM10, MAP3K2, PDCD4, CEP68, ZBTB14, DDX60, MACO1, E2F6, PTCD3, MKKS, NBEA, F5, MAN1B1, NOC2L,
WSB1, PRP4K, ZNF3, ATAD1, SMARCE1, SLA, CD244, AAR2, BCL10, ADD2, CDK16, FASN, GTF2H1, AKTIP, USP13, ID1, ADGRE5, TUBG1, TMBIM1, RTN4, PICALM, USF3, INPP5D, PRM1, TMTC1,
MARCHF2, ARMH3, CIAPIN1, CREB3L2, BBC3, TRAJ27, ZYX, SREBF2, SLC39A3, TXNDC15, RPS4X, TMEM234, MOB1B, SELENOK, ATP5PB, PLIN5, TRIM46, HSDL2, MEIG1, FAM168A, NPEPPS, FSCN3, BAZ2A, NCF4, PTAR1,
CCDC125, VCL, IFIT2, GTF2E1, RLF, IFT20, KIDINS220, RCC1L, ERO1B, LCP1, TMEM132A, LINC02898, SHQ1, MAPK9, AP5Z1, TYRO3, BROX, PXMP2, AQP6, ZNF287, SDE2, CFAP410, H2AZ1, ZNF292, ODAD1,
ZNF511-PRAP1, FAM81A, VAV3, DHX57, SKA1, G3BP2, PPP2R1A, FAM227A, P4HA2, DOT1L, PLPP7, EXOSC4, SLCO3A1, C1orf159, ANKS3, C11orf24, ACTRT2, DHX36, INO80, TM9SF3, LRRC8D, TCF7, ZNF266, MDM4, TLE4,
NSUN7, ZNF281, WDR83OS, MAP4K5, PRADC1, SLC31A2, PLIN3, ZFYVE26, ARMH1, ZNF789, ADD3, CCDC38, IWS1, TBC1D1, SLC7A6, ZNF554, SMIM1, DISP3, LYRM1, PDPK1, TCFL5, CHCHD10, RPL22, ARRB1, ZC3H6,
PPIH, ADAT1, KSR1, PTPN9, GDI1, UPP1, ENDOV, NSMCE2, TIGD3, RBAK-RBAKDN, AP4B1, FKBP10, FPR3, MINK1, ZFP36L1, SLX4, MRPL35, GALNS, LARP4, PASK, CD101, RAB15, DBF4, TEX2, RAD51AP2,
SCIMP, ZBTB43, FRAS1, SYNJ2BP-COX16, ESF1, NAE1, KIAA1958, SLC35A3, CIROZ, DNAJC24, GPR6, SNTG2, TMEM41B, ATRX, SNX5, GGA1, SEPSECS, CXXC5, BORCS5, TRIM9, PPM1D, TCTN2, ETNK1, TMSB10, GLCCI1,
OSCP1, BEND7, PPP6R3, FNIP2, C6orf47, RNF214, PHB1, MMACHC, RBM12, SIPA1L2, PCYOX1, F2R, FAM78B, SYNGAP1, TSNAX, ENTPD5, PPP2R5C, BRPF3, SH3TC1, PTGES2, NFKB2, DYM, ZBTB11, TRIM21, NEU1,
STIMATE, LCA5L, BLMH, BTBD9, NSMCE3, QKI, NEURL2, ZNF174, SELENOP, ZNHIT1, KCTD16, TTC27, PRLR, SLC37A2, TVP23A, RBX1, ATP6V1H, PSMD3, DUSP12, ATP6V0A2, COL5A1, ATP1B1, CDH26, ZNF707, AAGAB,
ZNF250, PTK7, IFT74, WDR41, CADPS2, ZNF703, STAT1, BPTF, HIPK1, ATP6V1G2-DDX39B, PDCD11, SPRY3, TRMT1, NOCT, TTYH3, STIMATE-MUSTN1, CPSF3, PLXDC1, ADGRB3, TRIM62, FAM185A, SYPL2, PSMC3, NAPG, SLAIN1,
SLC35C1, DNAJC8, NPHP3, FGFBP2, PDCD5, NKX2-5, B4GALT7, RIC1, ADRA1B, CPM, NEBL, RAMAC, NEUROD2, KL, MRPS28, ZSCAN9, CCDC102B, HADH, NDUFAF7, ATP5MC1, SHANK1, EPB41L2, HAUS4, CHKB, ILK,
ARMCX5, KLHL23, CMTR2, PCGF6, YWHAZ, WIPI2, ACTN4, FLT3LG, SPEF1, MYH15, EIF1AD, C1QTNF6, KRT73, MRPL36, TMEM263, ZNF180, SATB1, HSPD1, TAX1BP1, SCNM1, CHMP2A, STRBP, MRPS2, STK31, PSMB5,
EREG, PPP2R5E, ARL4A, RBM4B, H2AC21, NAA38, SLC25A11, PRKACA, CDH24, CCDC47, TTC39A, ADAM22, CSE1L, CDIPT, SP7, KIFC2, ID2, PIGP, NOL12, TLE5, WDR18, IL2RG, POC5, GRAMD1B, ZFAND5,
ANKZF1, TIMM50, LMBRD2, RPL36, ORAI2, TMEM167A, DPH3, RO60, PYGB, KRTAP2-3, LSM8, ZNF677, QTRT1, YIPF3, TBC1D12, PANK2, DLG1, CCDC171, MED4, HMGCS1, FBXL20, LRRC55, AGPAT4, MPZL1, ZNF446,
MIER1, ULBP2, TNIP1, NPFFR2, SGO2, DNA2, DRG1, PLP2, SLC25A46, CCDC30, DCAF7, HGFAC, WDR3, CRTC3, USP20, FSTL4, ZNF614, ZNF717, TRIM25, SH3BP1, FBXL9P, SLC25A3, AAMP, STK10, PAXBP1,
LNX2, DPM3, TACSTD2, ATP2B2, ITPRIP, NGEF, JMJD7, CRYZL1, ENOSF1, ESYT2, HOOK2, NINJ1, NMRAL1, ADAMTSL4, PRDX2, EML3, ARFGAP2, CTSK, ZNF284, ANO10, ELP4, ALDH4A1, HRH2, ANK2, PLLP,
DENND2A, BMS1, PITPNA, VEPH1, SLC9B1, ATP6V0D1, TBXAS1, TRIM39, PAK1, CSNK2A1, LARP6, SIDT2, LTA, ANGEL2, APBB1IP, HDAC5, MRPL12, IRF3, WDR27, ANKRD42, ZNF544, SOX5, MBD2, ELOB, NBPF14,
NSMAF, RANGRF, ZNF549, TMEM134, BAZ1B, KMT2C, FAM161B, YPEL5, PIMREG, RABGAP1L, RTTN, DHH, FZD5, CYP4X1, GAR1, CEMIP2, RAF1, EMC4, ELF4, C1orf50, GBP2, DIS3L2, EFNB2, DNTTIP2, CANT1,
MIIP, DBT, PNPLA7, PRSS27, ZNF557, DENND6A, CRYZ, UQCC1, WASHC5, TIMM10, MINDY3, CHMP7, NAV3, NEK6, LIN37, SHISA8, CS, DGKH, PTRHD1, ZNF610, MCRIP1, KRABD4, EIF2D, GPATCH4, DNAAF3,
TUBA1C, HDAC6, CYCS, VAMP8, PLGRKT, ZNF235, SYCE2, UROD, ANAPC4, ATAD5, NRN1, ERMARD, CLTC, ZNF837, LIN7C, LSM14B, BICD1, TNFSF4, SH2B3, KLK2, FMNL3, PDCD2, ATXN7L1, OR2T10, TGM5,
DIXDC1, NBDY, INTS7, CAMKK2, TNFRSF19, ZNF98, SLC71A3P, GRK2, TRMT112, RAB43, CACNB3, SLC25A39, PGRMC1, GSK3B, TMEM14C, HSD11B1, HMOX2, TULP4, UBE2E2, SEC24A, GRB2, DECR1, KIF20A, ZFP1, SYK,
DERL2, PSMD11, SLC36A3, EMP2, STX18, ATXN7, KPNA4, MYORG, FBXO31, C2CD5, TBC1D23, DDX27, SCO2, PICK1, KBTBD4, PPP2R5A, NYAP1, WDR59, DHX38, IFT81, CASP9, BORA, CD36, SPIDR, PRKCSH,
BTAF1, NPM1, PRMT3, RIPOR1, LATS1, CUL4A, EFNA1, IL2RB, NOTCH3, VSTM4, PPP4R4, COX20, SFRP1, RAB40C, RMND1, RABGGTA, SNX29, ACTR1B, TBCD, ATE1, FUOM, CREB3L4, ANKFY1, PTTG1, KDM3B,
MUCL1, EFHD1, NPEPL1, TLE6, NUDT21, AGPAT1, ADGRG7, VRTN, DNAAF5, SESN1, ANKRD13A, DHRS7, CNOT6, TM2D3, HLA-DQA1, LLGL2, HM13, SNX1, GPR21, FCHO1, ITGB1BP1, AHI1, SENP3, PDHB, BLVRA,
MTSS1, HMGCL, FBXL19, ANGEL1, APOL2, CTBP2, NFKBID, GTPBP3, HMMR, WRAP53, DPH7, KDM4A, NFKBIL1, CSTF3, H2BW2, MYO5C, HTR1A, ICE2, UBE2A, PPP2R1B, ENTPD4, NDUFA12, ZDHHC16, CCNI2, OGFR,
BTNL9, RIOK2, C3, TTC12, THAP7, TRMT44, POLH, STUM, FOXM1, ARF4, KDM8, COL4A3, NLRC5, ISCU, PXT1, EIF2B2, ZBTB9, TRAFD1, CAPRIN2, KNL1, SERINC1, VARS2, NOP10, PRKRIP1, ELOA,
FAM43A, MRPL44, HOXB3, COX8A, NR3C1, ACTR1A, TMEM179B, MAN2A2, ARHGAP17, CES3, MTFR2, STMN1, STK3, FRYL, PCNA, FAM167A, CHD2, CATSPERB, ANTXR1, RNF41, RNF26, CNTN5, DCTN4, YARS2, SLC61A1,
B4GALT3, IGHV3-23, EIF2AK3, HOXC4, ACACB, MIGA1, TDRKH, TIMM23, ENTPD1, CAP1, MLEC, CAPN5, RNF6, BATF2, UGT2A3, IGSF9B, LFNG, NPHP4, ARHGAP5, SEPTIN1, UGGT1, CRIP3, MADD, STX10, HUNK,
ZNF781, LETMD1, TEC, P4HA1, ADGRA3, TRIR, MTERF2, DOK1, ZMYM6, PCSK1N, UPK3BL1, DENND4C, PRKAR1A, IFT80, TASL, FCGR2A, SIRAL2, SLC20A1, MKI67, COMTD1, RSKR, TMEM179, TMEM74, RPS9, RAB22A,
USP49, PPP3CC, CKAP2, NFS1, XTBD1, PCBP4, CXCR3, BCAP29, TFB1M, EMC7, PIK3AP1, SART3, GNB5, SNAP23, DERL1, MSL1, LYAR, MRPL52, CKS1B, UNG, SUGP2, HDDC2, RUFY2, KIF20B, SPATC1,
SQOR, ZNF672, MAPK8IP3, NOP14, PALD1, ZNF784, DENND3, KIF16B, FOXP1, TMEM273, TRIM13, ILKAP, DGCR8, NXPH3, STRA6, OSGIN1, PTTG1IP, PPP4R1, KLF2, LIMK2, SMN1, SYNPO2, CYTH2, MECP2, CSGALNACT2,
TNNI2, MRPL15, HYAL2, PRPF3, PTPN22, A4GALT, CNOT8, CFL2, RAB11FIP4, FRRS1, SLC25A35, MAD2L1BP, TXNL1, CYBA, ARHGEF39, POFUT3, EXOSC8, ZSCAN20, CARD19, CEP162, SPRED2, FEM1B, SEPTIN10, NOC3L, CPSF7
